# malay

Organism: Homo sapiens
Source: Harmonizome dataset GeneRIF Biological Term Annotations
Set type: biological term
Association: gene-biological term associations from literature-supported statements describing functions of genes
Measurement: association by literature curation

Genes (33):
KCNQ1 CHEK2 NR1I2 MTHFR G6PD PTEN AMELY ACE2 OFC1 PKD1 F5 FTO SLC25A13 BRCA1 ABCC2 PTX3 TSC2 NCF1 CYP1A2 PIN1 GJB2 TGFB1 LDLR BRCA2 FAAH
ABCB1 IRF6 SLCO1B1 AGTR1 CFTR HLA-B SLC15A2 MYOC
